Set: Iml1 complex
Species: Homo sapiens
Database: Enrichr library Jensen COMPARTMENTS
Set type: proteins located in a subcellular compartment
Resource: http://compartments.jensenlab.org/

Genes (29):
AKT3 ATRX CCL4 CDSN DEPDC5 EFNA5 FES MEMO1 MIOS MTOR NPRL2 NPRL3 REN RHEB RNF152 RRAGA RRAGB RRAGC RRAGD SEC13 SEH1L SESN1 SESN2 SESN3 SKP2
SLC38A9 TPM1 WDR24 WDR59
